Snc 80
Homo sapiens, DSigDB

Evidence: PubChem bioassay activity

Targets (4):
- CYP2D6 (cytochrome P450 family 2 subfamily D member 6 (gene/pseudogene)): Potency 1.5849 uM
- CYP3A4 (cytochrome P450 family 3 subfamily A member 4): Potency 5.0119 uM
- NR1H4 (nuclear receptor subfamily 1 group H member 4): Ratio Potency (uM) 10.5901 uM
- TDP1 (tyrosyl-DNA phosphodiesterase 1): Potency 23.715 uM
